# MP_DARK_SPLEEN

Organism: Mus musculus
Source: MSigDB 2026.2.Mm, Mammalian Phenotype Ontology

spleen has a darker color than normal

Members (8):
- Tom1l2 (target of myb1-like 2 (chicken))
- Slc48a1 (solute carrier family 48 (heme transporter), member 1)
- Spta1 (spectrin alpha, erythrocytic 1)
- Psap (prosaposin)
- Vhl (von Hippel-Lindau tumor suppressor)
- Chd2 (chromodomain helicase DNA binding protein 2)
- Cd24a (CD24a antigen)
- Lgmn (legumain)

Exact source: MP:0014606
